Organism: Homo sapiens
Source: Harmonizome dataset Pathway Commons Protein-Protein Interactions
Set type: interacting protein
Association: protein-protein associations from low-throughput or high-throughput protein-protein interaction data
Measurement: association by data aggregation

Genes (5):
- ATOH8 (atonal bHLH transcription factor 8)
- CYB5A (cytochrome b5 type A)
- ETV5 (ETS variant transcription factor 5)
- HNF4A (hepatocyte nuclear factor 4 alpha)
- RDH13 (retinol dehydrogenase 13)

Set: CYP3A5
cytochrome P450, family 3, subfamily A, polypeptide 5. This gene encodes a member of the cytochrome P450 superfamily of enzymes. The cytochrome P450 proteins are monooxygenases which catalyze many reactions involved in drug metabolism and synthesis of cholesterol, steroids and other lipids. The encoded protein metabolizes drugs as well as the steroid hormones testosterone and progesterone. This gene is part of a cluster of cytochrome P450 genes on chromosome 7q21.1. Two pseudogenes of this gene have been identified within this cluster on chromosome 7. Expression of this gene is widely variable among populations, and a single nucleotide polymorphism that affects transcript splicing has been associated with susceptibility to hypertensions. Alternative splicing results in multiple transcript variants. [provided by RefSeq, Apr 2014] (NCBI Entrez Gene Database, 1577)
Link: http://www.ncbi.nlm.nih.gov/gene/1577
